ventricular system development
Homo sapiens, Harmonizome dataset GO Biological Process Annotations 2025

The process whose specific outcome is the progression of the brain ventricular system over time, from its formation to the mature structure. The brain ventricular system consists of four communicating cavities within the brain that are continuous with the central canal of the spinal cord. These cavities include two lateral ventricles, the third ventricle and the fourth ventricle. Cerebrospinal fluid fills the ventricles and is produced by the choroid plexus. (Gene Ontology, GO_0021591)

Link: http://amigo.geneontology.org/amigo/term/GO:0021591
Set type: biological process
Association: gene-biological process associations from curated gene annotations
Measurement: association by literature curation

Genes (2):
CENPF, RAPGEF2
